SMC5
Homo sapiens, miEAA, NPInter mature

microRNAs (10):
- hsa-miR-148a-3p
- hsa-miR-708-3p
- hsa-miR-551b-3p
- hsa-miR-3168
- hsa-miR-23a-3p
- hsa-miR-23b-3p
- hsa-miR-323a-3p
- hsa-miR-28-3p
- hsa-miR-1225-3p
- hsa-miR-4263
